ADCK1 (aarF domain containing kinase 1)
Homo sapiens, KEA3, HIPPIE library

Content: binding partners from HIPPIE

Interacting proteins (41):
P2RX5, STOML2, NXF1, HMGA1, SPACA1, HNRNPDL, GRPR, APLNR, PMPCB, MLYCD, IL13RA2, SLC18A1, MOV10, MKNK2, ACP6, NME4, NPY2R, OPRM1, SLC25A6, CHRM4, SLC15A1, PRELID1, ADCK1, ATP5PD, ADCK2,
EXOC5, PREPL, VIPR2, FAM131B, ATP5PO, MTCH2, C1QBP, LYPD4, ECH1, GNAI2, CHCHD2, TOMM5, PLAUR, RAB1A, IMMT, MTX1
